Organism: Homo sapiens
Source: Harmonizome dataset GeneRIF Biological Term Annotations
Set type: biological term
Association: gene-biological term associations from literature-supported statements describing functions of genes
Measurement: association by literature curation

Genes (26):
ACAN, ATXN2, BACE1, BDNF, CACNA1A, CALB1, CALB2, CHRNA3, DNM2, FOXP1, FOXP2, GDNF, HTR2A, MAPT, MPZ, NRG1, NTF3, POLG, PVALB, SACS, SNCA, SOD1, STXBP5L, TCF4, TH,
TWNK

Set: sensorimotor
